midbrain central gray
Homo sapiens, Harmonizome dataset TISSUES Text-mining Tissue Protein Expression Evidence Scores

Central gray matter surrounding the cerebral aqueduct in the mesencephalon. Physiologically it is probably involved in rage reactions, the lordosis reflex, feeding responses, bladder tonus, and pain. (BRENDA Tissue and Enzyme Source Ontology, BTO_0002701)

Set type: tissue
Association: protein-tissue associations from automated text-mining of biomedical literature
Measurement: association by text-mining

Genes (171):
FOS OPRM1 PNOC NTS TAC1 POMC HTR1A TH CNR1 NOL3 OPRK1 BCS1L CCK NPS CRH PENK OPRL1 CSPG5 PDYN PSENEN RLN3 PTH2 TRPV1 HCRT GAD2
FAAH TACR1 TPH1 NTSR2 MEA1 NCF4 OPRD1 TFIP11 NPHS1 CHAT SELENOM AP1M2 TRH BAIAP3 AP2M1 ARRB2 PTH2R RGS11 DECR1 DBH GAL CALCA ABCE1 SST RGS7
ESR1 RGS14 CRHR1 RXFP3 GAD1 STK38 PTK7 SLC17A5 MARCHF7 MYRF PAG1 JAG2 NPY MC4R SLC6A1 GNB5 GRM5 LHB PGM3 PTPN5 SLC17A6 AVP TECTA OR13H1 NPB
SLC17A1 KNG1 NPFF ARRB1 SLC17A8 SLC17A9 EGR1 NTSR1 GRM7 CRHR2 PORCN HTR3A NPBWR2 GRP NPW MME GRM1 GNRH1 CGA NPSR1 GABBR1 RGS17 RGS20 TRIM37 RGS9
CHRNB2 SLC6A4 SEMG1 CCKBR GRIK4 BDNF TPH2 PRKACA DDC EPRS1 ADCYAP1 PVALB DLD EDN1 ADCYAP1R1 PNMT SP6 TOM1 RGS6 SLC19A3 PLCB3 ADCY2 SALL4 FAT1 TXNL4B
GRIN2A RGS10 ACHE UCN PLCE1 CRCP KCNK18 TAP1 DLL1 GRM4 TTK ACE GNPTAB SULT4A1 SON PIK3CG KCNJ9 ZBTB32 GSTM1 PLCG1 TACR3 HCN2 NDEL1 RD3 NGF
HTR2C HCN1 XPR1 UNC13B CALCR DCX CA13 HDC LSAMP GRIK1 GRIN2B AR TRPC7 MAPT NPBWR1 GALR3 ROM1 OPN4 IARS1 SLC1A2 GLB1
